# transient infantile liver failure

Organism: Saccharomyces cerevisiae S288C
Source: Alliance of Genome Resources disease annotations
Evidence codes: IEA electronic annotation

A liver disease that is characterized by elevated liver enzymes, jaundice, vomiting, coagulopathy, and hyperbilirubinemia, and the presence of increased serum lactate and that has material basis in homozygous or compound heterozygous mutation in the TRMU gene, which is involved in mitochondrial protein translation, on chromosome 22q13.

Associated genes (1):
- SLM3 (tRNA-5-taurinomethyluridine 2-sulfurtransferase): implicated via orthology, IEA based on TRMU (Hsa)

Identifier: DOID:0080778
Synonyms: ACUTE INFANTILE LIVER FAILURE DUE TO SYNTHESIS DEFECT OF MTDNA-ENCODED PROTEINS; LFIT
Parent terms: is a autosomal recessive disease; is a Acute Liver Failure
